Hepatocytes
Homo sapiens, Enrichr library PanglaoDB Augmented 2021

Set type: marker genes of a cell type
Resource: https://panglaodb.se/

Genes (221):
A1CF, AADAC, ABCC3, ABCC6P1, ABCD3, ABCG8, ACADM, ACAT2, ACLY, ACSS2, ADH1A, ADH6, AFM, AFP, AGXT2, AHR, AHSG, AKR1C1, AKR1C4, ALB, ALDH6A1, ALDOB, AMBP, ANG, ANGPTL8,
ANXA13, APCS, APOA1, APOA2, APOA4, APOA5, APOB, APOC3, APOH, APOM, AQP3, AQP9, AR, ARG1, ASGR1, ASL, ASS1, ATIC, ATP7B, AZGP1, BCHE, BNIP3, C3P1, C4B, C6,
C8A, C8B, CCND2P1, CDH1, CEBPA, CFHR2, CFHR5, CP, CPB2, CPN1, CPS1, CRP, CTNNB1, CYP1A1, CYP1A2, CYP2A6, CYP2A7, CYP2B6, CYP2C18, CYP2C19, CYP2C8, CYP2C9, CYP2D6, CYP2E1, CYP3A4,
CYP3A7, CYP7A1, DEFB1, EID2, ENTPD5, EPB41L4B, EPPK1, F11, F13B, F2, F7, F9, FABP1, FETUB, FGA, FGB, FGFR4, FGG, FGL1, FOSL1, FOXA1, FOXA2, FOXA3, FST, G0S2,
G6PC1, GC, GCK, GHR, GJB1, GJB2, GLS2, GLUL, GOLT1A, GPAT4, GPC3, GRB14, GRP, GSTA1, GSTA2, HABP2, HAL, HAMP, HAO1, HAO2, HHEX, HMGCS1, HMGCS2, HNF4A, HPR,
HPX, HSD11B1, ITIH2, KIF13B, KNG1, LBP, LEPR, LIPC, LRP5, MASP2, MAT1A, MBL2, MCC, MOGAT2, MRPS18C, MSMO1, MTND4P20, MTTP, NNT, NOS2, NR0B2, NR1H4, NR1I3, OCIAD1, OIT3,
ORM1, OTC, PAH, PCK1, PHLDA1, PLA2G12B, PLIN1, PLSCR1, PON1, PON3, PRODH2, PROX1, PRRG4, RBP4, RCAN1, RHOB, RND3, RPP25L, SAA4, SAMD5, SAT2, SCD, SDC2, SEC16B, SERPINA1,
SERPINA11, SERPINA4, SERPINA6, SERPINA7, SERPINC1, SERPINH1, SFRP5, SLBP, SLC10A1, SLC17A1, SLC17A2, SLC22A7, SLC25A47, SLC28A1, SLC2A2, SLC39A5, SLCO1B1, SLPI, SMLR1, SPTBN1, SULT1A1, TAT, TFR2, TKFC, TM4SF4,
TM4SF5, TM7SF2, TMEM82, TMEM97, TP53INP2, TTC36, TTR, UCP2, UGT1A1, UGT1A3, UGT1A4, UGT1A9, UGT2A3, UGT2B10, UGT2B27P, UGT2B4, UGT2B7, VDR, WT1, WTAP, ZHX2
